positive regulation of mesenchymal cell proliferation
Homo sapiens, Harmonizome dataset GO Biological Process Annotations 2025

The process of activating or increasing the rate or extent of mesenchymal cell proliferation. Mesenchymal cells are loosely organized embryonic cells. (Gene Ontology, GO_0002053)

Link: http://amigo.geneontology.org/amigo/term/GO:0002053
Set type: biological process
Association: gene-biological process associations from curated gene annotations
Measurement: association by literature curation

Genes (10):
SHH, TGFBR2, LRP5, STAT1, FGFR2, SOX9, PDGFA, TBX1, CHRD, MYC
